GO term: positive regulation of SREBP signaling pathway
Species: Macaca mulatta
Database: Gene Ontology annotations
Description: Any process that activates or increases the frequency, rate or extent of the SREBP signaling pathway.
Identifier: GO:2000640
Synonyms: positive regulation of SREBP-mediated signaling pathway; positive regulation of SREBP-mediated signalling pathway
Parent terms: is a positive regulation of intracellular signal transduction; is a regulation of SREBP signaling pathway
Regulates: positively regulates SREBP signaling pathway
Aspect: biological process
Evidence codes: IEA electronic annotation

Genes annotated directly (3):
- SPRING1 (SREBF pathway regulator in golgi 1): involved in, IEA
- ZBTB7B (zinc finger and BTB domain containing 7B): involved in, IEA
- PAQR3 (progestin and adipoQ receptor family member 3): involved in, IEA
